Organism: Homo sapiens
Source: Enrichr library Rummagene signatures
Set type: gene sets mined from supplementary tables of open-access papers
Resource: https://rummagene.com/

Labelled down (240):
PPP1R16A, SAMHD1, KBTBD12, HNRNPUL1, SLC2A8, SULT1A4, MLXIP, NCAPD2, WIPI2, MUC4, TMEM223, SMPDL3B, SETMAR, NACC1, H1-2, MMACHC, MCM7, INPPL1, PCSK7, KDM2A, SBF1, SNRNP70, GSTA1, OTUD7B, TMEM201,
PHRF1, EIF2AK4, TAF8, MBD6, NME2P1, SLC25A19, SULT1A3, TCFL5, PPCDC, FKBP15, NME1-NME2, ZNF768, SARS2, OTC, TTLL5, RBPJ, SP1, DENND2B, CLPB, MYBBP1A, MPV17L, MCCC2, ZNF629, ORC1, SLC4A2,
TRIM36, NOC4L, STX5, TRIB2, RPS2, TTC38, TP53INP1, TICAM1, H2AC4, KHSRP, SLC25A16, ZSCAN5B, RLIM, FZD2, SEMA4G, UTP14C, CCNE1, SLC66A2, USP42, ZSCAN5C, GRHPR, OPLAH, WDR13, OSBPL7, RABEP2,
SNRPA, LTBR, OGFR, POLR2A, MPP7, SEMA4B, NCOA2, SHPK, NAA10, ZNF326, SPSB3, CROCC, IRF7, NPAS2, MBTD1, HMGXB3, NDST1, UBXN8, HM13, ZC3H7B, MAPK7, ZSCAN5DP, PRKDC, MKNK2, RB1CC1,
CIC, SPAG9, NADK, FBP1, RNPEPL1, PTPA, RNF167, SPTY2D1, VHL, GSTA5, ITPRID2, TTLL12, GNPTAB, REXO1, EEF2K, FMO5, NET1, MGLL, CRAT, DHX37, OCEL1, SLC35E1, ZFHX3, H1-0, WIPF2,
PBX1, MBD2, GSTM1, MAD1L1, NOL6, HIRA, NME2, JMJD8, ULBP3, SCRIB, TFE3, ZNF524, MAGOH, GSTM5, PTDSS2, SLC39A7, SULT1A1, SPRY1, SHKBP1, MTR, NOP14, PGAP3, TMEM134, MAPKAPK3, TMEM129,
ZBTB7A, SLC25A30, STIM1, CTDSP1, PEX26, MCU, HCFC1, E2F1, NOXA1, PORCN, RPL39, ASL, SH3BP5L, UTP14A, ZSCAN5A, NEK3, SCYL1, SYMPK, DDX27, SPRED2, POLR3H, TCF19, SLC25A15, U2AF2, GAK,
ZNF444, GFUS, PTK2B, RPS6KB2, JAG2, ZBTB16, ULBP2, SETD1B, CSNK1G2, MIDN, ITPKA, JOSD1, ZNF710, TXNRD2, IRAK1, MEN1, ORMDL3, POLR2H, SEC24B, IREB2, NUP85, CES2, GGA3, MTA2, PMM2,
HES6, DHX34, SLC31A1, RPIA, ZNF362, DECR2, CHEK2, ZNF384, ZMIZ2, NAA60, TAF1D, PCNX3, TOMM40, H2AC8, DDA1, ERF, HAMP, ULBP1, WIZ, SULT1A2, GTF2H4, PIP5K1C, TBCD, RPS6KA4, MRTFA,
DDX6, TRIM8, TAF1C, ZNF609, CDC34, TRIM62, GSTA3, MAP2K3, GSTA2, SRCAP, POLD1, EDEM2, RAPGEF1, PDCD11, MLLT1

Gene set: PMC6547541-13059 2019 1713 MOESM2 ESM.xlsx-Clo DN-Unnamed 20
Study: PMC6547541
